myoclonic dystonia
Mus musculus, Alliance of Genome Resources disease annotations

A dystonia that is characterized by myoclonic jerks affecting mostly proximal muscles and dystonia, usually torticollis or writer's cramp, that typically responds to alcohol and has onset in the first or second decade of life.

Identifier: DOID:0090033
Synonyms: alcohol-responsive dystonia; hereditary essential myoclonus; myoclonus-dystonia; myoclonus-dystonia syndrome
Parent terms: is a dystonia
Child terms with annotated genes: myoclonic dystonia 34 (1); myoclonic dystonia 11 (1); myoclonic dystonia 26 (1)
Evidence codes: IEA electronic annotation

Associated genes (3):
- Kctd2 (potassium channel tetramerisation domain containing 2): implicated via orthology, IEA based on inc (Dme)
- Kctd5 (potassium channel tetramerisation domain containing 5): implicated via orthology, IEA based on inc (Dme)
- Kctd17 (potassium channel tetramerisation domain containing 17): implicated via orthology, IEA based on inc (Dme)

Further genes annotated to more specific terms (2):
Sgce, Kcnn2
